microRNA set: CTSZ
Species: Homo sapiens
Database: miEAA, NPInter mature

microRNAs (16):
- hsa-miR-615-3p
- hsa-miR-412-3p
- hsa-miR-3185
- hsa-miR-505-3p
- hsa-miR-4316
- hsa-miR-1227-3p
- hsa-miR-1305
- hsa-miR-873-5p
- hsa-miR-933
- hsa-miR-1827
- hsa-miR-2114-3p
- hsa-miR-4265
- hsa-miR-93-3p
- hsa-miR-573
- hsa-miR-4289
- hsa-miR-4322
